Organism: Drosophila melanogaster
Source: Alliance of Genome Resources disease annotations
Evidence codes: IEA electronic annotation

Associated genes (1):
- nan (nanchung): implicated via orthology, IEA based on TRPV3 (Hsa)

Disease: autosomal dominant mutilating palmoplantar keratoderma with periorificial keratotic plaques
A mutilating palmoplantar keratoderma with periorificial keratotic plaques that has material basis in heterozygous mutation in the TRPV3 gene on chromosome 17p13.2.
Identifier: DOID:0112013
Synonyms: autosomal dominant Olmsted syndrome; mutilating palmoplantar keratoderma with periorificial keratotic plaques 1; OLMS1; Olmsted syndrome 1; PPKM1
Parent terms: is a autosomal dominant disease; is a mutilating palmoplantar keratoderma with periorificial keratotic plaques
